# 7-benzylamino-5-(2-(hydroxymethyl)propyl)amino-3-isopropyl-1(2)H-pyrazolo(4,3-d)pyrimidine

Organism: Homo sapiens
Source: Harmonizome dataset CTD Gene-Chemical Interactions
Set type: chemical
Association: gene-chemical associations by manual literature curation
Measurement: association by literature curation

Genes (14):
- CASP3 (caspase 3)
- CASP7 (caspase 7)
- CCND1 (cyclin D1)
- CDK1 (cyclin dependent kinase 1)
- CDK2 (cyclin dependent kinase 2)
- CDK4 (cyclin dependent kinase 4)
- CDK5 (cyclin dependent kinase 5)
- CDK7 (cyclin dependent kinase 7)
- CDK9 (cyclin dependent kinase 9)
- CDKN1A (cyclin dependent kinase inhibitor 1A)
- MCL1 (MCL1 apoptosis regulator, BCL2 family member)
- PARP1 (poly(ADP-ribose) polymerase 1)
- RB1 (RB transcriptional corepressor 1)
- TP53 (tumor protein p53)

Link: http://ctdbase.org/detail.go?type=chem&acc=C559145
